Organism: Canis lupus familiaris
Source: Gene Ontology annotations
Aspect: biological process
Evidence codes: IEA electronic annotation

Genes annotated directly (2):
- SLC29A1 (solute carrier family 29 member 1): involved in, IEA
- SLC29A3 (solute carrier family 29 member 3): involved in, IEA

Further genes annotated to more specific terms (1):
SLC29A2

GO term: pyrimidine nucleobase transmembrane transport
The process in which pyrimidine is transported across a membrane.
Identifier: GO:1904082
Parent terms: is a pyrimidine nucleobase transport; is a pyrimidine-containing compound transmembrane transport
Child terms with annotated genes: uracil transmembrane transport (3)
